larynx cancer
Xenopus tropicalis, Alliance of Genome Resources disease annotations

A respiratory system cancer that is located in the larynx.

Identifier: DOID:2596
Synonyms: laryngeal cancer; laryngeal cancers; larynx cancers; malignant laryngeal neoplasm
Parent terms: is a respiratory system cancer; is a Laryngeal Neoplasms
Child terms with annotated genes: laryngeal carcinoma (30)
Evidence codes: IEA electronic annotation

Associated genes (8):
- cxcl12 (C-X-C motif chemokine ligand 12): marker via orthology, IEA based on CXCL12 (Hsa)
- cxcr4 (C-X-C motif chemokine receptor 4): marker via orthology, IEA based on CXCR4 (Hsa)
- ercc5 (excision repair cross-complementation group 5): implicated via orthology, IEA based on ERCC5 (Hsa)
- ercc6 (excision repair cross-complementation group 6): implicated via orthology, IEA based on ERCC6 (Hsa)
- gpx1 (glutathione peroxidase 1): implicated via orthology, IEA based on GPX1 (Hsa)
- gstm1 (glutathione S-transferase mu 1): implicated via orthology, IEA based on GSTM1 (Hsa), GSTM3 (Hsa)
- vegfa (vascular endothelial growth factor A): marker via orthology, IEA based on VEGFA (Hsa)
- vegfb (vascular endothelial growth factor B): marker via orthology, IEA based on VEGFA (Hsa)

Further genes annotated to more specific terms (28):
- ackr3 (atypical chemokine receptor 3)
- ada (adenosine deaminase)
- ada.2 (adenosine deaminase, gene 2)
- cat (catalase, gene 1)
- cat.2 (catalase, gene 2)
- cat.3 (catalase, gene 3)
- cdc73 (cell division cycle 73)
- cdkn1a (cyclin-dependent kinase inhibitor 1A)
- cttn (cortactin)
- egfr (epidermal growth factor receptor)
- erbb2 (erb-b2 receptor tyrosine kinase 2)
- erbb3 (erb-b2 receptor tyrosine kinase 3)
- erbb4 (erb-b2 receptor tyrosine kinase 4)
- foxl2 (forkhead box L2)
- kmt2c (lysine methyltransferase 2C)
- map2k4 (mitogen-activated protein kinase kinase 4)
- mlh1 (mutL homolog 1)
- mmp2 (matrix metallopeptidase 2)
- msh2 (mutS homolog 2)
- plcg1 (phospholipase C gamma 1)
- ptger2 (prostaglandin E receptor 2)
- rela (RELA proto-oncogene, NF-kB subunit)
- socs1 (suppressor of cytokine signaling 1)
- traf6 (TNF receptor associated factor 6)
- ubr5 (ubiquitin protein ligase E3 component n-recognin 5)
- XB22062350 (provisional ortholog of N-acetyltransferase 2)
- xdh (xanthine dehydrogenase)
- xrcc1 (X-ray repair complementing defective repair in Chinese hamster cells 1)
